Phenotype: normal alkaline phosphatase activity during stress response to zinc ion
Species: Schizosaccharomyces pombe
Database: PomBase single-locus phenotype annotations
Description: A molecular function phenotype in which the observed rate of alkaline phosphatase activity is normal (i.e. indistinguishable from wild type) during a cellular stress response to zinc ions.
Identifier: FYPO:0007048
Synonyms: normal alkaline phosphatase activity during cellular response to excess zinc; normal alkaline phosphatase activity during cellular response to high zinc level; normal alkaline phosphatase activity during cellular stress response to zinc ion; normal alkaline phosphatase activity during response to zinc ion stress
Parent terms: is a normal alkaline phosphatase activity

Genes whose perturbation gives this phenotype (2):
- cis4 (Golgi zinc importer, CDF family, Cis4): cis4delta (deletion, Enzyme assay data) PMID:31239353
- zrg17 (Zn(2+) transporter Zrg17): zrg17delta (deletion, Enzyme assay data) PMID:31239353
